Golgi localization
Aspergillus nidulans FGSC A4, Gene Ontology annotations

Any process in which the Golgi is transported to, and/or maintained in, a specific location within the cell.

Identifier: GO:0051645
Synonyms: establishment and maintenance of Golgi localization; Golgi apparatus localization; Golgi body localization; Golgi localisation
Parent terms: is a organelle localization
Aspect: biological process
Evidence codes: IBA biological aspect of ancestor

Genes annotated directly (1):
- ANIA_00922 (coatomer subunit delta): involved in, IBA
